intestinal epithelium
Homo sapiens, TISSUES (Jensen lab), knowledge channel; confidence from 1 to 5

The endodermally-derived epithelium of the intestine varies considerably, but the absorptive epithelium of small intestine is usually implied.

Identifier: BTO:0000781
Parent terms: is a epithelium; part of intestine
Child terms with annotated genes: colonic epithelium (9)
Aspect: BrendaTissueOBO

Genes annotated directly: confidence 4, UniProtKB-RC (13):
ANPEP, CDC40, CLDN2, FCGBP, MAP3K10, MAP3K9, MYLK, NFIB, NOX1, SIAH1, SLC23A1, TPM2, TRAPPC11
